# gga-miR-1561

Organism: Gallus gallus
Source: miRDB v6.0
Method: targets predicted by MirTarget, scored from 50 to 100; a score above 80 is most likely real

Predicted targets, score 80 to 90 (3):
- SCAMP4 (secretory carrier membrane protein 4)
- PRELP (proline and arginine rich end leucine rich repeat protein)
- KPNB1 (karyopherin subunit beta 1)
